Set: Human gammaherpesvirus 4 putative nmembrane antigen p140 (gene: BNRF1)
Species: Homo sapiens
Database: Enrichr library Virus-Host PPI P-HIPSTer 2020
Set type: human proteins that interact, or are predicted to interact, with a virus or viral protein
Resource: http://phipster.org/

Genes (37):
APP, ATM, BAG3, BRCA1, CSNK2A1, DAXX, ELAVL1, EP300, ESR1, EZR, FN1, GART, GRB2, H3-3A, H4C1, ITGA4, MDM2, PFAS, SEPHS2, SFN, SRC, STAT1, STAT3, SUMO1, TERF1,
TERF2, TP53, UBC, UBD, VCAM1, VCP, YWHAB, YWHAE, YWHAG, YWHAH, YWHAQ, YWHAZ
